# biliary atresia

Organism: Homo sapiens
Source: Harmonizome dataset GWASdb SNP-Disease Associations
Set type: disease
Association: gene-disease associations by manual GWAS curation
Measurement: genetic association by data aggregation from genome-wide association and other genetic association studies

A cholestasis characterized by blockage of the ducts that carry bile from the liver to the gallbladder. (Human Disease Ontology, DOID_13608)

Genes (24):
WDR70 LOC100506272 HPCAL1 LY86-AS1 ADAMTS13 TMEM117 MAMDC2 ITPK1 LMF1 PCBP3 ADAMTS17 PLEKHG1 VWC2L STAM NLRP5 PSORS1C1 ADD3 TDRD5 AK8 SLC39A11 PRKCA PRKCE RORA SLCO3A1

Link: http://jjwanglab.org/gwasdb/gwasdb2/gwasdb2/go_trait/DOID:13608
